Organism: Homo sapiens
Source: Harmonizome dataset COSMIC Cell Line Gene Mutation Profiles
Set type: cell line
Association: gene-cell line associations by mutation of gene in cell line
Measurement: gene mutation by data aggregation

Genes (269):
RBFOX1, MATK, UNC80, ATP13A5, ZNF516, ADNP, LASP1, KIAA1549, FNBP4, HLA-C, OSBPL10, RPS6KL1, OR2L13, CLEC14A, ZNF207, CCDC180, CELF5, FN1, NOLC1, DNAH17, HIPK2, SAMD11, HRNR, QRSL1, SLC7A5,
DNAH14, ATL2, ZC3H7B, PPL, CCDC149, AHI1, ZNF729, ZBTB45, KLC1, H1-2, PEX6, FAM20C, MLEC, LRRC7, ACTN4, IDUA, SYNDIG1L, CFTR, APOL6, DALRD3, MTFP1, CDAN1, POTEH, SIRT2, VPS18,
IL1R1, COL4A6, NPC1, CIP2A, TNNC1, NAA16, SMARCD3, MUC4, FMN1, EPHA8, OIP5, ICOS, PMFBP1, PPP4R2, OTOL1, DMRTB1, SORCS1, TMEM240, SYT4, CYP1B1, NDNF, GOT1, KLHDC1, PNN, SDCBP,
SF1, POM121C, CRYZL1, KIAA1671, NOTCH3, KCTD3, H3C3, FCGR1A, MCM3AP, THYN1, ZNF396, FOLH1B, VPS13A, SMTNL1, ANKRD30A, MTMR4, NAPRT, ROBO1, NTSR1, MED12L, ANKS3, ANAPC1, NEFM, ZFYVE28, POLR1E,
RTL6, MAP2K2, ECH1, ALDH18A1, DTNA, MARS1, ADAMTSL2, TET2, MIA2, XKR5, CD93, COL11A1, CCDC144A, ODAD2, PI16, PI4KA, CABP1, TLN1, PRB4, KIF1B, HTR1F, EPHA6, FOXD4L1, WDFY3, APLP2,
EARS2, GOT1L1, ABCB5, SPTBN4, ABTB3, ICE2, AHDC1, TAF2, NIPAL3, BMP3, CSPG4, VWA8, OR4A13P, ACMSD, SOX13, RHPN1, PYGL, TNR, RGS20, DESI1, IRS2, CIC, SEC31B, ST8SIA5, SLC1A7,
RBMX, OR4A5, HLA-DRB1, PPP1CA, SESTD1, GBP7, KIF15, TFEB, CCDC74B, TRAPPC6A, BPTF, SPATA13, USP40, LENG8, DNMT3B, GGT1, WDR62, OTOG, RPS6KA6, HLA-DOB, ZFR, OR5T1, PKHD1L1, URGCP, CD1E,
EGF, ZNF317, RASAL2, KRT12, SLC35D1, SLCO1B3, KRT33A, RYR2, PUM3, PCBP4, LTBP4, SHROOM3, IQCN, C5, ULK4, ELL, RNF123, SCML2, ATAD5, EHBP1L1, MDN1, GPC1, NPEPPS, CACNA1D, FAT4,
MRPS12, HES1, RAI1, TRIP11, SORBS3, CACNA1H, RESP18, ZNF598, TRIM36, MC1R, OR1L4, DLEU7, RPL14, CACNA2D4, BCL9, ATXN3, ZRANB1, HIPK1, MAP2K3, PTK2, UPF2, MUC12, CELSR3, TRIT1, DUSP7,
KRT3, GOLGA1, COL4A1, SERPINA11, PARP10, SCLY, DCLK2, PAWR, EPB41L3, DZANK1, SLITRK5, ASPG, RNF31, SH3PXD2A, DST, PSMG2, HM13, PTPRR, POLR2B, HEATR5A, DOCK5, DDX12P, DDB2, ACBD5, LAMA1,
PUM2, ZNF439, OS9, MIPEP, RIBC2, FAM110C, WDR3, ANKRD17, TNXB, NME4, DRC11, CNTNAP3, P4HB, ACOT11, ITGAM, NLRP5, CATSPERT, FMN2, LRSAM1

Set: HC-1
disease: leukemia, hairy cell (Cell Line Ontology, CLO_0003627)
